# MAS1

Organism: Homo sapiens
Source: Enrichr library BioPlex 2017
Set type: proteins that physically interact with the named protein or belong to its complex
Resource: http://bioplex.hms.harvard.edu/

Genes (65):
- BTAF1 (B-TFIID TATA-box binding protein associated factor 1)
- RELT (RELT TNF receptor)
- ASPRV1 (aspartic peptidase retroviral like 1)
- SFXN5 (sideroflexin 5)
- SPG7 (SPG7 matrix AAA peptidase subunit, paraplegin)
- TTK (TTK protein kinase)
- MTX1 (metaxin 1)
- ATL2 (atlastin GTPase 2)
- PKN3 (protein kinase N3)
- DSG4 (desmoglein 4)
- IDH2 (isocitrate dehydrogenase (NADP(+)) 2)
- RETREG3 (reticulophagy regulator family member 3)
- FLT4 (fms related receptor tyrosine kinase 4)
- ACTA2 (actin alpha 2, smooth muscle)
- ATP13A3 (ATPase 13A3)
- ATM (ATM serine/threonine kinase)
- XPO7 (exportin 7)
- CRYAB (crystallin alpha B)
- DUSP14 (dual specificity phosphatase 14)
- SLC35G2 (solute carrier family 35 member G2)
- ARL10 (ARF like GTPase 10)
- ACAD10 (acyl-CoA dehydrogenase family member 10)
- JAK1 (Janus kinase 1)
- FASTKD1 (FASTK mitochondrial RNA regulator 1)
- GCN1 (GCN1 activator of EIF2AK4)
- KIRREL1 (kirre like nephrin family adhesion molecule 1)
- NCAPD2 (non-SMC condensin I complex subunit D2)
- PDS5B (PDS5 cohesin associated factor B)
- GPR50 (G protein-coupled receptor 50)
- NCAPG (non-SMC condensin I complex subunit G)
- RAB3B (RAB3B, member RAS oncogene family)
- ARL8B (ARF like GTPase 8B)
- ZFPL1 (zinc finger protein like 1)
- ABHD3 (abhydrolase domain containing 3, phospholipase)
- ATL3 (atlastin GTPase 3)
- TUBGCP2 (tubulin gamma complex component 2)
- ATP6V1H (ATPase H+ transporting V1 subunit H)
- ITPRIP (inositol 1,4,5-trisphosphate receptor interacting protein)
- SLC30A5 (solute carrier family 30 member 5)
- ABCD1 (ATP binding cassette subfamily D member 1)
- TYK2 (tyrosine kinase 2)
- METTL15 (methyltransferase 15, mitochondrial 12S rRNA N4-cytidine)
- PKP3 (plakophilin 3)
- VMP1 (vacuole membrane protein 1)
- ERBB2 (erb-b2 receptor tyrosine kinase 2)
- SLC7A6 (solute carrier family 7 member 6)
- FAM241B (family with sequence similarity 241 member B)
- ZYX (zyxin)
- GPHRB (golgi pH regulator B)
- SGPP1 (sphingosine-1-phosphate phosphatase 1)
- ACVR2B (activin A receptor type 2B)
- ABHD17B (abhydrolase domain containing 17B, depalmitoylase)
- POTEF (POTE ankyrin domain family member F)
- ATAD1 (ATPase family AAA domain containing 1)
- EARS2 (glutamyl-tRNA synthetase 2, mitochondrial)
- PDS5A (PDS5 cohesin associated factor A)
- EPHA2 (EPH receptor A2)
- EFHD1 (EF-hand domain family member D1)
- FASTKD4 (FASTK mitochondrial RNA regulator 4)
- INTS12 (integrator complex subunit 12)
- BMPR1A (bone morphogenetic protein receptor type 1A)
- ECPAS (Ecm29 proteasome adaptor and scaffold)
- SELENBP1 (selenium binding protein 1)
- TMEM11 (transmembrane protein 11)
- SLC4A7 (solute carrier family 4 member 7)
